ACBD4 (Homo sapiens): relations recorded in curated interaction databases

ACBD4 interacts with ACBD5 (BioGRID) [PMID 34079125]; APP (BioGRID) [PMID 21832049]; ATN1 (IntAct) [PMID 32814053]; CRX (IntAct/BioGRID) [PMID 26871637]; CRYAA (IntAct) [PMID 32814053]; DMWD (IntAct) [PMID 32814053]; FGFR3 (IntAct) [PMID 32814053]; GIPC1 (IntAct) [PMID 32814053]; GSN (IntAct) [PMID 32814053]; KIF9 (IntAct/BioGRID) [PMID 26871637]; KLK6 (IntAct) [PMID 32814053]; LPCAT1 (BioGRID) [PMID 35271311]; MEOX1 (IntAct/BioGRID) [PMID 26871637]; MEOX2 (BioGRID) [PMID 26871637]; PEX3 (BioGRID) [PMID 34079125]; REL (IntAct/BioGRID) [PMID 26871637]; SPRED1 (IntAct) [PMID 32814053]; TEKT4 (IntAct/BioGRID) [PMID 32296183]; TRIM55 (BioGRID) [PMID 31391242]; TRIM63 (BioGRID) [PMID 31391242]; VAPA (IntAct/BioGRID) [PMID 26496610, 35271311]; VAPB (IntAct/BioGRID) [PMID 26186194, 28514442, 33961781, 35271311].